Set: Positive Regulation of Unsaturated Fatty Acid Biosynthetic Process (GO:2001280)
Species: Homo sapiens
Database: Enrichr library GO Biological Process 2026
Set type: genes annotated to a Gene Ontology biological process
Resource: http://www.geneontology.org/

Genes (9):
- IL1B (interleukin 1 beta)
- PLA2G3 (phospholipase A2 group III)
- CD74 (CD74 molecule)
- EDN2 (endothelin 2)
- ABCD1 (ATP binding cassette subfamily D member 1)
- PLAA (phospholipase A2 activating protein)
- ABCD2 (ATP binding cassette subfamily D member 2)
- EDN1 (endothelin 1)
- PTGS2 (prostaglandin-endoperoxide synthase 2)
